Organism: Homo sapiens
Source: miEAA, GO Annotations indirect mature

microRNAs (20):
hsa-miR-1-3p, hsa-miR-1185-5p, hsa-miR-1226-3p, hsa-miR-1228-5p, hsa-miR-146a-5p, hsa-miR-149-5p, hsa-miR-205-3p, hsa-miR-3159, hsa-miR-3185, hsa-miR-320a-3p, hsa-miR-3605-5p, hsa-miR-3679-5p, hsa-miR-4501, hsa-miR-451a, hsa-miR-5007-3p, hsa-miR-513a-5p, hsa-miR-5197-3p, hsa-miR-744-5p, hsa-miR-769-5p, hsa-miR-92b-5p

microRNA set: dopachrome isomerase activity (GO:0004167)
